Lysophosphatidate-3 receptor (LPAR3)
Therapeutic Target Database, clinical trial target

Gene: LPAR3
Synonyms: Lysophosphatidic acid receptor Edg7; Lysophosphatidic acid receptor 3; LPAR3; LPA3; LPA receptor 3
Class: GPCR rhodopsin
Function: Receptor for lysophosphatidic acid (LPA), a mediator of diverse cellular activities. May play a role in the development of ovarian cancer. Seems to be coupled to the G(i)/G(o) and G(q) families of heteromeric G proteins.

Drugs by highest clinical status
Phase 2: SAR-100842 (modulator)
Investigative: alpha-fluoromethylenephosphonate (agonist); OMPT (agonist); PMID19800804C12 (antagonist); dodecylphosphate (antagonist); VPC32183 (antagonist); alkyl OMPT (agonist); T13 (agonist); dodecyl-thiophosphate (antagonist); oleoyl-thiophosphate (agonist); VPC12249 (antagonist); NAEPA (agonist); Ki16425 (antagonist); dioctanoylglycerol pyrophosphate (antagonist); 2-oleoyl-LPA (agonist); LPA (agonist)
